Organism: Mus musculus
Source: Enrichr library MGI Mammalian Phenotype 2017
Set type: genes associated with a phenotype

Genes (16):
- Rraga (Ras-related GTP binding A)
- Zbtb20 (zinc finger and BTB domain containing 20)
- Inppl1 (inositol polyphosphate phosphatase-like 1)
- Slc2a4 (solute carrier family 2 (facilitated glucose transporter), member 4)
- Nr1h2 (nuclear receptor subfamily 1, group H, member 2)
- Gys1 (glycogen synthase 1, muscle)
- Prkaa2 (protein kinase, AMP-activated, alpha 2 catalytic subunit)
- Ppp1r3c (protein phosphatase 1, regulatory subunit 3C)
- Gsk3b (glycogen synthase kinase 3 beta)
- Ubl4a (ubiquitin-like 4A)
- Epm2aip1 (EPM2A interacting protein 1)
- Gaa (glucosidase, alpha, acid)
- Ceacam1 (CEA cell adhesion molecule 1)
- Phox2a (paired-like homeobox 2a)
- Tbc1d4 (TBC1 domain family, member 4)
- Dnajc15 (DnaJ heat shock protein family (Hsp40) member C15)

Gene set: MP:0005438 abnormal glycogen homeostasis
